Organism: Homo sapiens
Source: Enrichr library ENCODE and ChEA Consensus TFs from ChIP-X
Set type: target genes near binding peaks of a transcription factor in ChIP experiments

Genes (1095):
TSGA10IP, TLE1, FOXE1, NCOA2, GALNTL6, HSD3B2, MAP2K4, PMPCA, LRP12, PTCH1, ABCD3, GBP6, KAT6B, DAPL1, LDLRAD3, VPS8, HEBP2, KLK3, PTPN21, RSBN1L, RYR3, HERC3, MELK, LIFR, COL4A1,
IP6K3, WWP2, PRKCE, CSGALNACT1, PPARA, SLC43A1, VCAN, FRRS1, USP13, XPNPEP1, CHRDL1, FZD8, CHRNA7, PLCB4, DTWD2, ELMOD2, PDE4D, NAV2, MCM4, ACBD6, LRRFIP2, KMT5B, IGBP1, FBN2, PTPDC1,
RERE, GOLT1B, ASIC2, CYP7B1, EFNA5, FKBP5, PLA2G5, PSAT1, ITGB8, SQOR, EIF3D, PDLIM5, SAMSN1, BRD4, XPOT, DTL, GSR, SLC35H1, MYO1D, CRIM1, APOA4, CAMKK2, CTNND2, MGMT, KIF2A,
SPARCL1, FOXD1, CATSPER3, BCL2L1, LRBA, CAPN10, BTBD1, CACNG6, ARHGAP5, RFX7, RAB6A, DNAJB4, PAPPA2, GSG1, TFEC, PRDM11, CXCL8, CPEB3, GABRG3, ADGRB3, NTN1, SH3BGR, PRKN, LINC02913, PCMTD2,
FAM110C, RGS12, WBP4, KCNH5, SCAPER, NRP1, TP53TG1, INSIG2, PNLIP, EPHA5, OSBPL9, UTRN, FAM13B, THBS1, SLC30A1, GALNT6, KCMF1, UGT8, ADGRD1, COL22A1, RPRD1B, SEC22C, OTULINL, SCARA5, ANAPC13,
PITPNB, SMARCA2, PART1, INHBB, ANK3, MRAP2, SLC17A2, ACSL4, ELF2, PPFIBP2, RNF2, ANO3, ST6GALNAC5, PCSK2, MAP3K5, SORBS1, GAL3ST3, TSEN15, NCALD, HS6ST3, DRD2, KIF20A, KCNQ1, COL26A1, FAM107B,
ABCC4, PHACTR1, LRRC7, VIPR2, SLC8A1, AKAP19, CNNM1, AP3S2, WARS2, ZNF589, LRRC3B, PDE11A, SMDT1, POU5F1B, CAV1, CDKL1, EPHA4, ZNF385B, KCNK1, KIF7, DACT1, LAMC1, LMNTD1, ABCC1, PPP6R3,
ANK2, GUSB, AOPEP, PIK3R4, CHERP, LPAR3, EFHB, SLC22A15, EYA2, IGF1R, CDYL2, ARMC1, WTAP, HRH2, PDS5B, RTCA, PSMG1, ORC5, ANKRD55, SLC22A3, CCNL1, ALKBH3, HIPK2, MTMR9, TASL,
NR3C2, GPR149, KLF2, USP50, SNX5, CD163L1, SOX9, SLC2A13, SPECC1, DARS1, PRDM14, NFYB, UBE2E2, PCSK1, TMC1, F13A1, KATNAL2, NKX3-1, MAN1A2, DNM1L, NIPAL2, SH3BGRL, PLPP3, NUP50, TMTC1,
IMPG2, FBXL7, CCNA1, DDX18, C9orf152, SRP9, INPP5A, RTN4IP1, UBE2R2, CDYL, HSD17B13, ZNF835, DIPK2A, TOX, CARMIL1, NRG3, ANKMY2, TRIQK, VTI1A, PISD, COLGALT2, DENND5B, NOX3, AGPAT3, ZFYVE26,
CMBL, EPB41L4B, NELL1, NFATC1, CD180, FERMT2, TLR4, TP63, GNA13, MBOAT2, MIR99AHG, POLE2, MLLT3, DSCAM, BLK, PMS1, TADA2A, ANKFY1, OPALIN, LRRC37B, CDC7, TSR1, GAS2, KDM6A, GATB,
TRIM7, UPP1, NETO1, URI1, ADAMTS18, PKIA, RLF, BCL10, MATN2, ST6GALNAC3, MTMR2, TACC2, NDST4, PDZRN3, COL6A3, SLAIN2, PTGIS, POU3F4, RPL7, CALML5, CDIN1, ANP32A, BCL11B, GMNN, TNRC6B,
LRRC28, B3GAT1, TXNRD1, DSC3, IL1R1, SYTL2, TMEM220, DOLPP1, GNAI3, EPHA7, DGKB, RCOR1, TBC1D4, FNDC3B, DIO2, C12orf42, CLU, SCPEP1, TOM1L1, DNAH8, RASGEF1B, DENND2B, P4HA1, EHF, MYBPC2,
ERGIC1, ARHGEF26, CDH13, UBE2F, MEF2D, MYO1E, KCND3, FRMD3, PREX2, STX7, DLG5, PGM1, LY9, NR2F2, HS6ST2, HAAO, SPAG1, ATRX, AP3S1, CYP1A1, AKAP1, ABCA1, ARL4A, MAP3K4, PRKD1,
SPATS2L, SLC18A1, MACROD1, MPZL1, ELL2, MRPL18, SPATA2, IRS2, PIAS3, CDC42EP3, NTNG2, CCL20, NEDD4, NKX2-2, CEACAM6, MRTFB, MAPK4, FAM13C, BUB3, MGAT5B, FRMPD1, TMEFF2, NPY1R, RBMS3, KCNIP1,
TRAPPC12, SGK3, RFX3, IL1RAPL1, CALM1, SPRED1, PLAG1, SFRP1, SLC25A15, MMP16, ZFP36L2, NRG2, MACROD2, PRR15L, C1orf87, PSMA1, KLF6, PTPRF, TM9SF2, ADGRL3, SLC25A36, ITPR2, XRN2, SPATA6, CRYBG1,
PRMT3, LMBR1, MTHFD1, MAP4, ENPP4, ADAM7, AKAP12, RCL1, CHST11, LRRTM1, MTRFR, ZFHX4, NFIB, MYH10, FRAS1, PHLDB2, MAP3K20, MAN1A1, NIBAN1, RIN2, MDFIC, RAC3, TTYH3, HEY2, ASAP1,
CA10, ARFIP1, TFCP2L1, SLC1A1, ATP5MJ, SUFU, SLC25A35, KIF23, SLC20A2, EXOC4, ATXN7, PDE10A, EIF4E, HPCAL4, AXDND1, C1orf116, FBXL17, PBX1, JAG1, BPIFA4P, PLEKHH1, USP25, NAA40, LETM2, PAXBP1,
BEND6, FAR2, MAP6, SPR, MAP1B, HMGA2, AFG2A, KCNMB2, SBF2, MMUT, ZNF610, THRB, THSD4, ANKRA2, CNBD1, BNC2, SLC7A11, FER, MAP2K1, CDH4, SBK1, IGF1, LINC02210, JHY, DHRS3,
ADAMTS15, LRRN4, KCNN2, MVK, ANKRD1, NIN, VWA2, CCDC74A, LMX1A, BAALC, FOXG1, PACSIN2, CPQ, PTGER4, DRD3, FERD3L, USP8, TCF20, TCP11L2, STARD3NL, MYO16, SHROOM3, DMRTA1, ACKR3, BRD7,
KIF13B, RELN, SPINK5, SDK1, KIZ, FOXB1, RREB1, ATP8B4, PPTC7, PDZD8, TRPA1, ETFA, EEF2K, KLHL2, EDDM3B, PDE7A, C19orf48P, LYPLAL1, AFF3, PTPRM, ARMC9, SAMD12, ATP2B1, AMOTL1, ZFAND6,
FEM1C, ANKFN1, RABGAP1L, EFL1, PARD3, STARD13, TPK1, SAMD4B, TIGD6, FUT9, ZBTB2, UST, PITPNC1, PRDX5, SORBS2, H2AZ1, RGMB, APLNR, CCK, MAPK6, NPNT, RGS6, TBX3, CUX1, GPR158,
ITPKC, FRMD4B, FBP1, PAX5, MPPED2, NCOA3, EFNA1, CXCL1, ETV6, CNTLN, CCDC198, PPM1K, ENOX1, SLF2, LACTB2, LARS2, PAXIP1, TM9SF3, LRP1B, CSMD2, LRGUK, PNLIPRP1, DGKG, RNF144A, SUDS3,
CYRIA, ADGRV1, SLC5A8, ZFYVE9, HS3ST1, HERPUD2, SP8, KCNG1, HDAC9, MAGI1, ABCB5, SPRR3, RD3, NUDCD3, PHACTR3, SYT14, KYNU, PPP1R12A, ESF1, PML, SLC9A8, SIX4, WNT3A, WNT5A, NEB,
NBEA, OPCML, FAM171A1, ROR2, APP, GALR1, LRMDA, GPRIN3, SEMA6D, MBD2, UGP2, SRPK2, CCDC191, CFAP70, STT3A, CACNA2D3, UBL7, CCNA2, CIT, TMEM26, TNFRSF8, INVS, SLC12A8, MAFB, LGALS3,
IFNLR1, SLC22A23, ACOT7, PRDM1, LPP, ZBED5, DNAJC12, COBL, EPM2A, SLC5A9, HHLA2, VEZT, TEX26, ACVR2A, TRPM7, ITIH5, PRKDC, TPRG1, MARK1, SUGCT, MED27, MND1, BARD1, MYLK, RHOU,
ALLC, NTNG1, TMEM38B, TBL1XR1, UVRAG, TIAM1, SLITRK1, APBA2, ACTR2, LEP, IQGAP2, SLC26A7, ARL4C, PPARG, SENP1, SOX6, FBL, EXOC6, GMDS, OR6K2, ALDH1A1, DLG2, CHSY1, VWC2, RBX1,
CMTM8, CREB3L1, C18orf54, SLC25A26, ATF6, PRKG1, PIP, SERPINI1, BOC, DHFR, KLHDC8A, SYN3, EXOC3L4, ZNF697, AUTS2, DEPDC1, OR9Q2, RHOBTB1, OLFM3, MYRIP, LRRC1, WNK2, RND3, SPAG16, ENOX2,
PCNX2, KBTBD11, HAPLN2, VANGL1, PTPRR, RAP1B, MAF, ZFP36L1, CBLB, CACNA1C, GSC2, SLC16A14, CABLES1, RBM33, MCPH1, CNTNAP5, MECOM, AGGF1, WLS, LEPR, MIPEP, IRF2, OXCT1, CTNNA2, LAMA3,
LHFPL6, RPLP1, TRARG1, RASGRF1, KLK2, RFX6, MORN2, DOP1A, STX6, SPART, IFT57, RIPOR2, RBMS1, THBD, DNAJB3P, PHF12, ADRB1, PPP2R2B, ABLIM3, HMGCLL1, FLI1, PTER, FGFR1, SPRY1, CNTN4,
SCUBE2, NUP35, C1orf21, TRIM2, KCNJ6, EPN2, TPX2, UBE3C, CNTNAP2, XKR5, ENTHD1, CTAGE1, TLN2, HACD1, FUT8, PELI2, PDIA3, CFAP58, TTLL5, NOM1, DNM3, RTL4, GPD1L, KCNC2, ABCA10,
CHN2, FABP5, BAZ2B, STIM2, NNMT, STXBP6, B3GALT1, HAO2, LOC400940, TSC22D1, SLC26A3, AKAP7, PTN, TRDMT1, RGS13, SPRY4, LRRC17, EIF3H, LRIG1, TMTC2, PLPP1, PKNOX2, ERBB4, PDHX, CEP89,
OPN4, ZNF277, GRHL2, SLC10A7, URB2, PRR14L, SLC22A10, GLRX2, RDH11, RAB4A, GAREM1, PPP1R3B, AFG3L2, PLXNA2, DNMT3L, ESRRB, FHIT, TYW2, ZNF341, RAB31, STKLD1, CTNND1, KTN1, NLGN4Y, MAML3,
VPS41, OSR2, GBE1, NGLY1, RTP1, CA12, BBOX1, VCL, MCM10, ADRB2, SP4, UBIAD1, PRKCA, POLR2M, CDCA2, HPCAL1, GP5, ADAMTS12, TEX261, ACOX3, SLC25A13, TBC1D22A, CHRNA3, ZWINT, DENND1A,
COL4A5, RORA, LIMD1, MMP7, EDEM1, TMC6, TMSB4XP8, VWA8, CRISPLD1, PKD1L1, RPS6KC1, PECAM1, NEDD4L, NFIC, MIR148A, PALD1, GHR, DCK, ARL14EP, UGT2A3, ACACA, ARHGAP32, SYK, TUSC3, RAD21,
CLPP, RFC3, ZNF365, KATNIP, IKZF2, PIK3C2B, TNIK, PARVA, DDC, UBE4A, APBA1, PCDH15, SLC6A5, SH3D19, CFAP61, GAB1, KBTBD8, SASH1, CYB5A, ACO1, ITPRID1, HRH4, CRISPLD2, NAV1, DGKI,
SNTG2, FAM9C, SMG6, SERBP1, WWC3, USP20, RUVBL1, NFIA, TRPM8, EXT2, GULP1, EHD4, FAM193A, CAPN9, RBFOX1, NLRC5, CNIH3, CHD6, USH2A, EBF2, PAG1, PLCXD3, TTC29, AK5, CADPS2,
LGR6, LMX1B, FOXP2, FBXO15, LINC00469, CSRP2, AOAH, PRKAG2, KLKP1, SLCO6A1, B3GNT6, COBLL1, MAOA, RASAL2, MYLIP, GUCY1A1, SLCO1C1, PDE9A, PDCD7, GRIA4, PPFIBP1, PITPNM3, FAF1, RIMS1, DDHD1,
UBAP1, ATP8A1, SLC25A32, CTPS1, CDC25A, KDM1A, TRIM33, LINC01555, CAP2, IRX5, ABTB2, EPHB1, AIFM1, EDC3, EPHA1, LMO4, F9, DAPK1, GADD45B, PDZD2, CPAMD8, KALRN, RIC8B, SLC36A1, PPIL4,
CHSY3, APPBP2, ENTREP1, TMEM11, SLC38A9, CDH1, EGFR, CRTAM, MYCBP2, WDR47, SLX4IP, GRB10, PALLD, ETNK1, MYO3B, ATM, GAS7, MAP7D1, CDH19, CWF19L2, SERINC5, STK26, QKI, TLL1, TANC1,
TBC1D5, MICAL2, NDRG1, DOCK2, AR, KCNJ2, APC, LCP1, AFAP1L2, TNFRSF11B, DMXL2, TGFBR3, CTBP1, SCRN1, NTRK3, DIAPH3, BTC, CPAP, ERRFI1, CEP57L1, USP10, AKNA, BMP2K, MTX2, TSHZ2,
PPM1L, TLE4, SH3PXD2A, DOCK5, ABHD2, HMCN1, NEBL, NCOA1, MSH3, FAM149A, ATL1, GPR65, LYZL4, GYG1, DOCK1, TRIO, BCAS3, GARRE1, SLC35C1, TMC3, BTBD7, ST7, ZC3HAV1, GOPC, WASL,
TNFRSF10B, SLC22A2, BAZ2A, NUDT12, RTN4, CYP2J2, TBX2, MAML2, DISC1, CYTH3, MYO5A, SNAI2, USP37, SC5D, ARGLU1, CAPZB, TPD52, GLUD1, ADARB2, ADGRA3, TARBP1, ZBTB10, DDX52, TNFSF13B, CAAP1,
LY86, SOCS3, SLC33A1, SLC1A2, MEF2C, FIBCD1, STAT1, TNS3, RIMS2, ATXN10, UBE2E3, SMYD3, NDUFA12, CLNK, WWC1, PHF21A, TMEM205, GPC5, BABAM2, SPAG6

Gene list: AR_CHEA
